Relations of Homo sapiens HS3ST4 in curated interaction databases, through Pathway Commons

HS3ST4 interacts with ATP12A (BioGRID) [PMID 33961781]; CLTCL1 (BioGRID) [PMID 33961781]; DCP1B (BioGRID) [PMID 33961781]; DOCK3 (BioGRID) [PMID 33961781]; HS3ST2 (BioGRID) [PMID 33961781]; INTS7 (BioGRID) [PMID 33961781]; IPO13 (BioGRID) [PMID 33961781]; ITIH2 (BioGRID) [PMID 33961781]; PPP4R3B (BioGRID) [PMID 33961781]; PPTC7 (BioGRID) [PMID 33961781]; SKI (BioGRID) [PMID 33961781]; SLC25A14 (BioGRID) [PMID 33961781].